Set: protein serine/threonine phosphatase activity (GO:0004722)
Species: Danio rerio
Database: FishEnrichr library GO Molecular Function 2018
Set type: genes annotated to a Gene Ontology molecular function

Genes (36):
- shoc2 (SHOC2 leucine rich repeat scaffold protein)
- cdc14aa (cell division cycle 14Aa)
- ppp2r2aa (protein phosphatase 2, regulatory subunit B, alpha a)
- ppp2r2bb (protein phosphatase 2, regulatory subunit B, beta b)
- ctdspla (CTD small phosphatase like a)
- ppp5c (protein phosphatase 5, catalytic subunit)
- ppp2r1ba (protein phosphatase 2, regulatory subunit A, beta a)
- ctdsplb (CTD small phosphatase like b)
- rpap2 (RNA polymerase II associated protein 2)
- si:dkey-1h4
- ublcp1 (ubiquitin-like domain containing CTD phosphatase 1)
- pald1a (phosphatase domain containing paladin 1a)
- ctdsp2 (CTD small phosphatase 2)
- ppp2r1bb (protein phosphatase 2, regulatory subunit A, beta b)
- ppp2r2cb (protein phosphatase 2, regulatory subunit B, gamma b)
- ppef1 (protein phosphatase, EF-hand calcium binding domain 1)
- ppp2r2ba (protein phosphatase 2, regulatory subunit B, beta a)
- ctdnep1a (CTD nuclear envelope phosphatase 1a)
- ssu72 (SSU72 homolog, RNA polymerase II CTD phosphatase)
- ppp4r1l (protein phosphatase 4, regulatory subunit 1-like)
- pald1b (phosphatase domain containing paladin 1b)
- dusp23a (dual specificity phosphatase 23a)
- ppp2r2ca (protein phosphatase 2, regulatory subunit B, gamma a)
- timm50 (translocase of inner mitochondrial membrane 50 homolog (S. cerevisiae))
- ctdnep1b (CTD nuclear envelope phosphatase 1b)
- ppp2r2d (protein phosphatase 2, regulatory subunit B, delta)
- dusp23b (dual specificity phosphatase 23b)
- phlpp1 (PH domain and leucine rich repeat protein phosphatase 1)
- ppm1kb (protein phosphatase, Mg2+/Mn2+ dependent 1Kb)
- ctdp1 (CTD phosphatase 1)
- ppp2r2ab (protein phosphatase 2, regulatory subunit B, alpha b)
- cdc14ab (cell division cycle 14Ab)
- cdc14b (cell division cycle 14B)
- cdkn3 (cyclin dependent kinase inhibitor 3)
- ppef2a (protein phosphatase with EF-hand domain 2a)
- ctdsp1 (CTD small phosphatase 1)
